# UUCCAUG

Organism: Gallus gallus
Source: miEAA, miRBase Seed family mature

microRNAs (1):
- gga-miR-1626-5p
